# PURA (purine rich element binding protein A)

Organism: Homo sapiens
Source: ChEA3 tissue library, lymphatic
Content: genes co-expressed with the factor in samples of this tissue

Co-expressed genes (300):
CFAP69, RALGAPA1, POTEC, BDP1, TTC3, LRBA, KDM6A, ZBTB37, ZBTB41, NETO1, RANBP2, SLC30A4, PCDH11Y, BRWD1, ANK3, FBXL17, OCLN, LUZP2, ZNF471, FAM120C, INTU, PEG3, RANBP3L, TIGD1, PRKD1,
CDK4P1, TMEM144, ARHGAP5, NCAM2, KLHL1, NWD1, DMXL1, CSMD1, SVIP, DSEL, RP11-241F15.3, MKLN1, RPS26P5, FOLH1, AC002542.2, CNTNAP4, PRAC1, CTC-830E23.1, STXBP5L, PPFIA2, CPNE3, TTC6, RP11-1081M5.3, BSNDP2, SESN3,
AR, MANEA, AKAP8P1, HOXB13, SI, EEF1B2P8, DENND1B, USP9Y, RP11-810K23.10, GAGE12J, AIDA, GAGE1, STEAP2, OPRK1, SLITRK3, MME, ZNF37A, RP11-174F8.1, ARHGEF26, CDK19, RP11-810K23.9, THAP12P4, MTCO3P39, AFF4, RP11-512G4.1,
CLN5, OR11J2P, EPHA6, RP11-12N13.2, UBE3A, DEUP1, EFL1P2, PPP3CA, RP11-500K19.2, VPS13D, BARD1, RP11-678L1.1, RP11-744O11.2, OR11J5P, DHX36, TMC2, CCDC169, GTF2H2, TRIP11, ATP5F1AP10, NF1P1, VPS13A, HTR2C, RPS4XP5, USP34,
VDAC2P1, ZBBX, UGT2B17, ARFGEF1, LRRC58, RP11-299A16.1, SDHDP1, AGO1, ZDHHC2, DDC, AC142525.1, DBT, OR51A9P, ZFYVE16, CPEB4, SECISBP2L, ADGRG6, RP11-1264N5.1, BCAP31P1, FGF13, FAN1, ZNF519P3, VTA1P2, ZBTB20, CHPT1,
AC003989.3, SNX18P12, RP11-484L7.2, RP11-521A24.1, MMP16, SCAND3P1, MAGEA2, GRK1, ACP3, FAM135A, RP11-429A20.2, ZNF33BP1, MTCO3P38, NBEAP1, LRRC31, RP5-1046G13.2, ASH1L, AHCTF1, NLGN1, LHFPL5, FBXO15, PDE10A, CARS1P2, DICER1, HNRNPA1P73,
PTGFR, GTF2A1, NF1P9, GULP1, ADGRV1, AC003989.4, NUFIP2, NAALADL2, ZNF621, ZDHHC15, RP11-678B3.1, OR11A1, UBN2, STK33, SH3RF1, B4GALNT2, TMEFF2, OR7E91P, TNFRSF19, ZSCAN23, PATE3, ITPRID2, SRD5A1, GCFC2, ZNF510,
NF1P2, SNX18P10, TTC21B, RP11-744K17.8, CCDC83, GPR63, SMCHD1, SLC44A1, FAM151B, RBMY2YP, DOP1A, APPL2, MED13, RP11-419C19.3, CHD6, AKAP11, GPRIN2, LDHAL6EP, PAGE1, RP11-393K19.1, AC133551.1, MYLK3, TP53TG3F, RP11-1J11.1, RNF169,
DDX6, CCNJP2, NF1, ALX4, RP11-498E11.2, GOLGB1, RP11-1236K1.8, FOXA1, CCDC186, ICE2, RP4-718P11.1, RP11-455G16.1, OR13K1P, ZNF780A, USP45, LTN1, RP11-478B11.2, ZNF670-ZNF695, RP3-431C21.1, RBMY2WP, SPTLC3, ATP5MKP1, VCY, VCY1B, FKTN,
UBR5, OR1AA1P, LLNLF-18A12.1, OR13C5, MARK2P15, CFL1P1, DSC2, MTND4P17, MAGEA3, PAGE4, LPP, RBBP8NL, MKRN2OS, NOPCHAP1, ZNF680, SNRPEP8, ZNF780B, ZNF483, SLC4A7, MGA, HECTD1, DYNC2H1, ZNF329, CFAP97, CSPG4P12,
ERVW-1, RP11-476J6.1, IL1RAPL1, ZNF728, PCNX4, LIN7A, GAGE12F, GAGE12G, HMGN1P12, ZEB2, CARNMT1, RP11-241F15.1, CTD-2554C21.2, PUS10, USP54, ERLIN2, PKN2, EML5, EPPIN, TET2, TNKS, TMEM33, SLC4A4, RP11-40A7.2, ADGB,
CYB5R5, RP11-255H23.5, MTND3P7, MLH3, BBX, RP11-497H16.8, OLA1P3, USP24, HOXC13, RP11-568G11.4, ZNF441, CLCN3, MTCO3P2, RP11-673D15.7, AKAP9, TTC7B, RAB6C, SACK1A, ANKRD20A8P, SCAF11, RP11-137L10.5, EFHC1, SENP6, GARIN6, MAGEA6
